# tlr4myd88

Organism: Homo sapiens
Source: Harmonizome dataset GeneRIF Biological Term Annotations
Set type: biological term
Association: gene-biological term associations from literature-supported statements describing functions of genes
Measurement: association by literature curation

Genes (8):
TLR4, TICAM1, TNF, MYD88, S100A1, F3, APOH, EPS8
